Disease: idiopathic juvenile osteoporosis
Species: Rattus norvegicus
Database: Alliance of Genome Resources disease annotations
Description: An osteoporosis with no known cause that is characterized by pain in the back and extremities, walking difficulties, multiple fractures, and radiological evidence of osteoporosis.
Identifier: DOID:12559
Synonyms: childhood-onset primary osteoporosis; idiopathic osteoporosis; juvenile osteoporosis; juvenile primary osteoporosis
Parent terms: is a osteoporosis
Evidence codes: IEA electronic annotation

Associated genes (2):
- Lrp5 (LDL receptor related protein 5): implicated via orthology, IEA based on LRP5 (Hsa)
- Mtnr1a (melatonin receptor 1A): implicated via orthology, IEA based on Mtnr1a (Mmu)
